microRNA set: Ash2l
Species: Mus musculus
Database: miEAA, TransmiR Transcription factors precursor

microRNAs (1):
mmu-mir-6990
